# Ectropion

Organism: Homo sapiens
Source: Enrichr library Jensen DISEASES
Set type: genes associated with a disease
Resource: http://diseases.jensenlab.org/

Genes (17):
- PNPLA1 (patatin like domain 1, omega-hydroxyceramide transacylase)
- AADAC (arylacetamide deacetylase)
- SATB2 (SATB homeobox 2)
- PAXIP1 (PAX interacting protein 1)
- ABCA12 (ATP binding cassette subfamily A member 12)
- CYP4F22 (cytochrome P450 family 4 subfamily F member 22)
- LAX1 (lymphocyte transmembrane adaptor 1)
- DRD5 (dopamine receptor D5)
- DHODH (dihydroorotate dehydrogenase (quinone))
- NIPAL4 (NIPA like domain containing 4)
- CPAMD8 (C3 and PZP like alpha-2-macroglobulin domain containing 8)
- DNAAF3 (dynein axonemal assembly factor 3)
- PAX6 (paired box 6)
- TGM1 (transglutaminase 1)
- ALOXE3 (arachidonate epidermal lipoxygenase 3)
- ABHD5 (abhydrolase domain containing 5, lysophosphatidic acid acyltransferase)
- ALOX12B (arachidonate 12-lipoxygenase, 12R type)
